Organism: Danio rerio
Source: ZFIN single-gene phenotypes, by affected structure or process
Aspect: biological process

Genes whose perturbation gives this phenotype (23):
- ak2 (adenylate kinase 2): (decreased process quality) EKW + MO1-ak2 + MO2-ak2 ZDB-PUB-150708-3; (decreased process quality) ak2<hg14/hg14> ZDB-PUB-150708-3; (decreased process quality) la2Tg + MO1-ak2 ZDB-PUB-150708-3; 5 more
- cdk9 (cyclin dependent kinase 9): (decreased occurrence) WT + MO14-cdk9 ZDB-PUB-160816-12
- dlc (deltaC): (process quality) dlc<tit446/+> (AB) ZDB-PUB-140919-8
- dld (deltaD): (process quality) AB + MO2-dld ZDB-PUB-140919-8
- fsd1 (fibronectin type III and SPRY domain containing 1): (decreased occurrence) AB + MO1-fsd1 ZDB-PUB-190425-9; (decreased occurrence) fsd1<ioz104/ioz104> ZDB-PUB-190425-9; (decreased occurrence) ioz1Tg; pku6Tg + MO1-fsd1 ZDB-PUB-190425-9
- gfi1aa (growth factor independent 1A transcription repressor a): (decreased functionality) la781Tg + MO1-gfi1aa ZDB-PUB-120927-6
- hdac7a (histone deacetylase 7a): (decreased occurrence) TU + MO1-hdac7a ZDB-PUB-140101-31
- ift88 (intraflagellar transport 88 homolog): (decreased occurrence) AB + MO1-ift88 ZDB-PUB-190425-9; (decreased occurrence) ift88<tz288/tz288> + MO1-ift88 ZDB-PUB-190425-9
- kif3a (kinesin family member 3A): (decreased occurrence) AB + MO1-kif3a ZDB-PUB-190425-9
- mbd6 (methyl-CpG binding domain protein 6): (increased occurrence) TU + MO2-mbd6 ZDB-PUB-140101-31
- nelfb (negative elongation factor complex member B): (decreased occurrence) WT + MO1-nelfb ZDB-PUB-160816-12
- nelfe (negative elongation factor complex member E): (decreased occurrence) WT + MO1-nelfe ZDB-PUB-160816-12
- notch1a (notch receptor 1a): (process quality) AB + MO5-notch1a ZDB-PUB-140919-8; (process quality) notch1a<b420/b420> ZDB-PUB-140919-8
- notch1b (notch receptor 1b): (process quality) AB + MO6-notch1b ZDB-PUB-140919-8; (process quality) AB + MO7-notch1b ZDB-PUB-140919-8
- notch3 (notch receptor 3): (process quality) notch3<fh332/fh332> ZDB-PUB-140919-8; (process quality) AB + MO6-notch3 ZDB-PUB-140919-8
- pdgfra (platelet-derived growth factor receptor, alpha polypeptide): (decreased occurrence) pdgfra<b1059/b1059> ZDB-PUB-170411-2; (decreased occurrence) WIK + MO1-pdgfra ZDB-PUB-170411-2
- pkd2 (polycystic kidney disease 2): (decreased occurrence) pkd2<ouc2015/ouc2015> + MO3-pkd2 ZDB-PUB-190425-9; (decreased occurrence) AB + MO3-pkd2 ZDB-PUB-190425-9
- sf3b1 (splicing factor 3b, subunit 1): (disrupted) WT + MO2-sf3b1 ZDB-PUB-160605-2
- sirt7 (sirtuin 7): (decreased occurrence) TU + MO2-sirt7 ZDB-PUB-140101-31
- sox10 (SRY-box transcription factor 10): (decreased occurrence) WIK + MO1-sox10 ZDB-PUB-170411-2
- supt5h (SPT5 homolog, DSIF elongation factor subunit): (decreased occurrence) supt5h<m806/m806> ZDB-PUB-160816-12
- tfap2a (transcription factor AP-2 alpha): (decreased occurrence) tfap2a<ts213/ts213> ZDB-PUB-170411-2
- wnt16 (wingless-type MMTV integration site family, member 16): (process quality) AB + MO2-wnt16 ZDB-PUB-140919-8

Further genes annotated to more specific terms (28):
rps29 mettl22 hdac1 cdca7a hal wdr43 f2r tgfb1b ikzf1 ezh2 aggf1 fgfr2 lrsam1 npas4l snrnp70 etv5a mib1 sf3a3 jag2b tbx16 plcg1 mir142a fgfr3 nop14 bloc1s2
gata2b ap2a1 prdm16

Phenotype: hematopoietic progenitor cell differentiation
The process in which precursor cell type acquires the specialized features of a hematopoietic progenitor cell, a class of cell types including myeloid progenitor cells and lymphoid progenitor cells.
Identifier: GO:0002244
Synonyms: haematopoietic progenitor cell differentiation; haemopoietic progenitor cell differentiation; hemopoietic progenitor cell differentiation
Parent terms: is a cell differentiation; part of hemopoiesis
Child terms with annotated genes: myeloid progenitor cell differentiation (1); lymphoid progenitor cell differentiation (3); hematopoietic stem cell differentiation (31)
